# E(z) (Enhancer of zeste) (part 2 of 2)

Organism: Drosophila melanogaster
Source: GTRD 18.06
Method: at least one ChIP-seq meta-cluster of the factor in the promoter, -1000 to +100 bp from the transcription start site

Bound genes, continued:
KrT95D, robo2, CG12206, JhI-26, Frl, whd, sima, RpS4, run, RpL41, Rbfox1, snoRNA:hts-a, Rfx, Ggt-1, glec, CG33144, Axn, Ino80, CG17778, lncRNA:CR44299, CG42342, aop, tbc, qua, CG3909,
tRNA:Leu-CAG-1-2, ND-B18, GEFmeso, aux, foi, snoRNA:U49:66Da, FBgn0265180, sprt, lncRNA:CR44730, Ziz, lncRNA:CR43686, CG7227, CG43051, cv-2, CG9801, CG12576, CG13484, woc, CG8046, ctp, T48, BORCS6, lncRNA:CR44758, CG31637, CG4174,
Gint3, bai, CG9300, ImpL2, CG30105, CG15097, asRNA:CR46067, CG42806, CG4278, mew, Hsc70-4, RhoBTB, Pgant1, snoRNA:Psi28S-2566, CG34398, Paics, CG4984, fzr, Fas3, Ttc7, Nhe2, be, bol, Asciz, vri,
Tango11, CG6656, TTLL5, CG44837, CG32813, peb, CG8026, RpS3A, lncRNA:CR45279, Mcr, CG1622, CG6293, mri, CG32170, CG5065, caup, Nulp1, shn, mino, CG5004, Tsp5D, sno, Sarm, glob1, snoRNA:Me28S-U2134b,
vg, sncRNA:641, AGO1, spirit, Hr4, stet, osy, CG1172, rdgC, Cip4, CG43845, CG12896, RhoGEF3, bel, ck, CG11050, Mur11Da, RpL7A, CG10663, CG9328, mfrn, lncRNA:CR45580, flr, Mnn1, dl,
CG43795, CG13810, RpS14b, CG7139, Svil, CG15717, bs, Vav, CG14478, mRpS26, Col4a1, Rab18, lncRNA:CR44994, CysRS, C3G, lncRNA:CR44146, Targ2, osi, scyl, brk, UQCR-6.4, FBgn0265434, CG17646, CG15082, lncRNA:CR45269,
eyg, asRNA:CR44375, mmy, psq, SoxN, Mical, Dg, prod, scaRNA:MeU5-C46, CG8366, CG3104, vls, SsRbeta, ey, CG8034, CG42240, Prip, Hph, Nadk2, CG5439, pxb, CG11629, TTLL4A, pyr, Non2,
alphaKap4, Pvf3, lncRNA:CR30055, yip2, Gbeta76C, CG6126, SmD3, mtgo, CG6356, Bet5, CG31710, Src64B, vas, Ect3, tin, CAP, abo, CG42673, Rab5, hwt, CG13654, Sf3a2, snoRNA:Me28S-C3420a, CG4822, tRNA:Leu-CAG-1-6,
CG10283, CG32066, mid, Tollo, CG14441, asRNA:CR45924, Gld, CG11151, Rab14, Tep2, lncRNA:CR45661, Naxe, CHES-1-like, lncRNA:CR45582, Top3beta, Mnr, Elp6, CG11145, rut, Atox1, Tango6, dx, RpS16, lncRNA:CR44589, Plp,
hlk, daw, Tob, snoRNA:Psi28S-3327a, Klp10A, Skp2, RpL24, wg, ogre, FER, RpL26, NFAT, CG7530, Nsf2, Abcd3, fand, Drak, Pkn, CG11444, scramb1, CG14322, Taf7, lncRNA:CR45400, POLDIP2, CG34033,
rudhira, kug, arm, CG13894, lncRNA:CR44526, eEF1delta, CG34417, Doc2, CG45218, Dif, zpg, bab2, BNIP3, Hus1-like, unc-4, Bet1, lncRNA:CR44842, CG11811, lncRNA:CR44232, chinmo, CG32176, jar, lncRNA:CR45168, lncRNA:CR44172, CG7668,
Lac, CG14985, C1GalTA, Ndg, Cyp4e2, Diedel, crc, Trf4-1, CG11686, luna, CG3703, shg, CG9281, Tbc1d22, Hs6st, Ilp5, Cyp6a9, Ocrl, mRpS16, Lnpk, nord, CG10512, CG15601, Dr, CG17568,
Meics, Irk1, Snoo, CG14440, sba, lncRNA:CR45363, CG1307, Ogdh, tRNA:Glu-CTC-2-2, CG6357, Ptx1, nrm, E5, CG13185, BEAF-32, Orai, Vsx2, asRNA:CR43957, unc-119, wdp, twz, CG8892, crp, CG44286, RpL27,
Fsn, CG9586, Toll-7, lncRNA:CR44331, tacc, chif, CG32428, CG1440, CG43739, FBgn0028974, CG6592, cyst, CG12863, fok, asRNA:CR44907, Atg18b, tws, CG33672, Mdr49, trh, RhoL, Mybbp1A, CG5521, blow, tj,
dpr10, FBgn0262511, rho-7, bys, COX8, dachs, CG43319, tRNA:Ser-CGA-1-4, RtcB, snoRNA:Or-aca2, fz, CG11882, CG30159, CG14968, CG7544, bic, Liprin-gamma, CycG, wun, CG7627, lncRNA:CR45018, CG42331, Su(z)2, Pka-R2, CG34136,
Ten-a, LpR2, Iswi, FASN1, mamo, Gdh, CG43861, CG2909, CG8861, snRNA:U5:63BC, CG43736, RpL8, CG5087, cpo, nkd, CG10359, blot, CG44085, CG14982, lncRNA:CR45643, QC, B52, snoRNA:Psi18S-1275, CG14757, RpL28,
eIF2Bbeta, Pits, pre-mod(mdg4)-P, RpL27A, LamC, mspo, gro, CG43993, Cyp6a13, Gpat4, CG4294, CG33453, CG1998, COX7AL2, CG42718, CG8036, pod1, red, CG17292, snoRNA:Or-aca4, CG2906, lmgA, FBgn0015393, SamDC, Spred,
slx1, Gprk2, CG6287, CG10019, beta-Man, edl, L2HGDH, RpL7, CG8568, Cln7, CG5989, CG4267, nrv2, cher, ab, alpha-Est9, Atg6, RpLP2, Jupiter, CG10126, Snrk, CR43096, DPCoAC, CG6470, CG10731,
lncRNA:CR45639, kek4, snoRNA:Me28S-A982a, snoRNA:Me18S-G1952, FBgn0036998, Spc25, Ugalt, Glut4EF, tRNA:Trp-CCA-2-4, mir-34, SrpRalpha, SCCRO3, Esyt2, MED10, Indy, put, Kank, eIF3h, nebu, CG10413, al, Muc68D, koi, CG11378, Lrr47,
snoRNA:Psi28S-1175b, Ctr9, lncRNA:CR31840, ph-p, CG31038, Zip71B, CG10462, Or59a, asRNA:CR44367, LanB1, snoRNA:Dek-a, asRNA:CR45108, Tbh, CG13002, CG34288, tRNA:Leu-TAG-1-2, Atg8a, Bx, fog, lncRNA:CR45808, CG31800, lncRNA:CR44933, CG15027, Taf1, hrg,
Pde9, CG42327, NetB, shot, lncRNA:CR45364, bark, Oatp74D, fs(1)h, B-H1, CG17834, path, Ctns, CG3091, cdm, CG4733, lncRNA:CR45678, CG4927, Chchd2, Eip75B, Rala, ZnT41F, CG1607, CG17896, Daxx, dod,
cyc, Atg2, tud, Traf4, Ubc10, tRNA:Tyr-GTA-1-9, CG33170, uzip, Gpdh1, lmd, Sur, CG12643, tRNA:Glu-CTC-2-3, disco-r, lncRNA:CR45609, Kpc1, tRNA:Ser-GCT-1-1, tou, fkh, CG30338, Usp20-33, heca, lncRNA:CR43918, mura, Spn88Ea,
LysX, ScsbetaA, pre-mod(mdg4)-B, Meltrin, CG33523, Cks85A, CG10098, rpr, Tre1, CG3862, ArgRS-m, Nxf3, toy, Ack-like, Mekk1, RNaseMRP:RNA, CG3655, Sk2, CG13893, orion, CG4630, Dab, Eip63F-1, lncRNA:CR44392, c11.1,
fax, IP3K2, Fer2LCH, lncRNA:CR43493, CG10466, cib, lncRNA:CR44728, snoRNA:U49:66Db, CG6006, CG33111, thw, Sin3A, pdgy, Abl, AP-1gamma, Ufl1, CG12935, CG6424, CG32102, rdgB, CR11023, Dronc, KP78b, mfas, Nup93-1,
Swim, RpL31, CG10939, lncRNA:CR45369, CG4860, side-IV, RalGPS, esc, klg, Cyp6v1, HmgD, lz, Ide, Sec61gamma, shf, lncRNA:CR44773, Gs1, spir, RpS18, Idh3a, RpL17, tai, CG8642, Echs1, pum,
lncRNA:CR45438, CG31407, CG13088, Arf1, mam, vsg, raskol, Dmtn, Gbp2, Edc3, CG4297, CG17078, snoRNA:Me28S-C3227b, Lrch, by, CG31176, NTPase, lncRNA:CR45638, Hsc70-5, EMC1, INPP5E, D2hgdh, numb, Hipk, SC35,
Tpst, Hr3, Akt, CSN5, TppII, MED15, CG10209, fw, PEK, Sox21a, CG4497, CG33096, Nuf2, mir-4978, CG4766, CG11523, jumu, asRNA:CR45802, ths, Top1, vig2, Cbp20, prage, ko, tRNA:Ala-AGC-1-1,
Drep2, FBgn0031842, CG13096, JhI-21, kermit, Pvf2, CG7506, snoRNA:M, Cyp6a20, CASK, Prp38, fry, GlcAT-P, Alh, wuho, Fuca, D, CG13192, Pif1A, Sirt4, Ppn, sti, rempA, ATPsynC, Ilp8,
NUCB1, tRNA:Thr-AGT-1-7, rogdi, RpL23A, Pomp, Itgbn, Psf3, MRP, ZnT77C, lncRNA:CR45939, CG33080, Uch-L5, Drp1, sdk, Xrp1, Trx2, FBgn0026370, eRF3, ssp2, CG3556, Spt20, Alg1, CAHbeta, Mcad, Rgl,
Sqor, snRNA:U6:96Ac, Oda, CG3631, Ric, Neos, mRpL18, Sur-8, CG8249, fd96Cb, Chro, yuri, ben, lbl, olf413, Agpat1, ss, CG45544, fipi, Gp93, Ace, Gmap, Rtel1, PKD, mub,
P58IPK, lncRNA:CR45449, PolrMT, Tmem131, cas, Tsp, CG42326, tRNA:Leu-AAG-1-4, CG6791, CG18467, Inos, Eip63E, CG6168, swi2, lncRNA:CR45267, eEF1beta, dac, vib, Mer, oc, CG5149, CG8389, Pop1, CG33679, Dhdds,
Dys, CG15279, exex, Tep3, CG5853, kra, rdx, mlt, Ir48b, CG13377, POSH, Ir48c, tmod, CG32407, Clc, prel, CenG1A, CG14253, stau, CG8170, ash2, aos, slbo, asRNA:CR44069, Smg5,
ldd, Ptpmeg2, Pisd, snRNA:U4:39B, e, Targ3, Gycalpha99B, CG30273, pbl, promL, Myd88, Dph4, tRNA:Asp-GTC-1-6, CG15894, SPARC, yem, lncRNA:CR45433, CG9008, Pus1, vimar, Oseg2, Pu, lncRNA:CR44522, Srp19, Timp,
ACOX1, CG7430, CG46309, Sf3b6, fray, ssp3, MESK2, mir-308, CG2991, Egfr, cert, Kpc2, Dgk, CG1468, lncRNA:CR15061, RpS25, D19B, Lpin, Amun, w, CG5033, RhoGAP19D, tRNA:Val-CAC-2-6, wdn, CG10338,
CG12093, Megf8, comt, lncRNA:CR46075, Exn, lncRNA:CR45973, Nbr, Treh, ham, lncRNA:CR45540, Rack1, Taz, alphaTub84B, Psa, lace, RpL30, RpL12, Slc45-1, lncRNA:CR45640, CG5776, RpL35, bru3, Trpm, alpha-Est10, CG1888,
tRNA:Thr-TGT-2-3, Sema2a, Sfmbt, Snx27, mir-965, Atpalpha, l(3)04053, lncRNA:iab4, MtnA, smo, croc, ap, drongo, Fer1HCH, asrij, CG7255, Dh44-R2, side-V, wds, CG15117, gl, sicily, Gli, CG5455, CG6073,
Msp300, CG13760, slv, HDAC4, ocm, mir-4980, bug, Mocs1, CG13707, spri, mwh, drm, CG7728, trol, Drgx, TfIIA-L, Syx18, ACC, CG13917, agt, tRNA:Thr-AGT-2-1, flfl, FBgn0021818, CG30091, Bub1,
rhea, Dfd, pigs, dsx, gcl, Amph, RpS14a, CG6163, Rchy1, snoRNA:Psi28S-2949, CG9896, CG14434, spi, Pgant9, mon2, chic, Spn, TAF1C-like, mir-2493, AGBE, CG33169, Pepck2, asRNA:CR43243, Pngl, y,
mir-4981, Syx1A, CG43814, vig, Sbds, pb, Men, nemy, Septin4, inaE, bbg, MFS14, AdamTS-B, Fem-1, CG9166, sty, MED25, CG10055, gish, wapl, CG34133, dos, CG10527, cic, Hk,
lncRNA:CR46243, CG7120, tRNA:Tyr-GTA-1-4, asRNA:CR45969, lncRNA:CR43654, CG33298, CG1785, cbt, lncRNA:CR44814, CG10738, Arc1, CG13784, kay, Corp, Fhos, Prx5, CG3527, RpL14, beta4GalNAcTA, CG14855, CG13045, snoRNA:185, CG6023, CG17544, CG34253,
CG1265, LanB2, Ubx, Sam-S, CG3776, ATPsynbeta, CG4949, CG15877, CG6983, bdg, snoRNA:Me28S-G3255a, Grip71, Cad86C, asRNA:CR44989, Abd-B, snRNA:U12, CG45088, CdGAPr, zormin, CG4098, tRNA:iMet-CAT-1-4, lncRNA:CR45949, M7BP, CG13380, tey,
egh, MsrA, CG14767, Gsc, wun2, HDAC6, Gbeta13F, CG31626, OtopLa, tRNA:Ala-AGC-2-11, grp, Unr, GstD4, CG15743, Mkp3, MCU, CG13014, SdhC, CG8788, CG42340, Bcat, CG14907, rn, CenB1A, eEF2,
CG11438, tRNA:Tyr-GTA-1-7, COX7CL, CG6847, CG2865, FBgn0039177, spdi, CG42637, hoe1, E(spl)m7-HLH, DnaJ-1, CG10383, lectin-22C, lncRNA:CR43995, Asator, gcm2, Nelf-E, RhoGEF2, CG6428, Cul5, FBgn0003888, Sox14, fwd, CG31676, snoRNA:Me28S-U2134a,
CG12236, CG12155, Gdap2, Nhe3, Act5C, CG9752, CG13954, Oatp58Dc, Hecw, CG17002, Buffy, ana, vn, cpa, Syt4, RpL36, ifc, snoRNA:SC35-b, Fkbp59, pdm3, Mhcl, dmGlut, CG3358, Taf4, btd,
CR45716, rictor, FBgn0029899, Rubicon, NK7.1, lncRNA:CR45962, Magi, kek5, Prosap, SCAR, Rtca, dpp, Doc3, PIG-Wb, CG7378, bru2, CG8500, CG31141, Atf3, Phyhd1, PolZ1, snoRNA:Psi18S-1295, RpS29, dah, gcm,
Pli, Dhc64C, RhoGAP15B, CG46314, CG5112, Akr1B, zld, DAAM, Reph, CG32061, CG2747, Tctp, Mtl, CG7772, CG42524, CG14502, Eip74EF, E(spl)m3-HLH, lncRNA:CR43817, CG11357, Rcc1, CG42445, bcd, CG42741, snRNA:U1:95Ca,
Sema2b, Nacalpha, Nrt, Cad96Cb, CG6282, asRNA:CR45623, Ge-1, cora, CG9331, CG31689, lute, snoRNA:Psi28S-1175a, Scr, tutl, PGAP1, CG11279, CG10026, CG1572, CG18622, Pde11, CG5446, RapGAP1, CG32369, Golgin97, capu,
asRNA:CR45341, spen, CG12128, lncRNA:CR44278, pcs, CG10947, CG31705, CadN, CG11737, smal, CG1943, pasi1, IRSp53, rib, Vps13, Hexo2, cuff, t, CG16717, CG42306, Samuel, atl, Fim, chn, Sxl,
AnxB10, Nedd4, velo, Ttd14, Su(dx), mav, Wdr92, CG13937, Spn55B, CG3618, unpg, Actn, RpS19a, Adk2, Btk, asRNA:CR46262, AspRS-m, lncRNA:CR43431, Gyc76C, CG43246, CG11699, Leash, FBgn0264816, mRpL13, ETHR,
Mbs, CG5888, CG6191, LanA, Uba2, Hrb27C, lncRNA:CR44593, CG14995, BTBD9, Scamp, unc-5, asRNA:CR43629, SERCA, CG10365, FBgn0030294, mthl14, GlcAT-S, CG44006, asRNA:CR45270, Galphai, snoRNA:Me28S-C3227a, RpS28b, lncRNA:CR42651, Aprt, CG14304,
CG14143, frc, Pbp49, Awh, FBgn0086047, tay, lncRNA:CR44727, GAPsec, dikar, egr, tow, jdp, Hr38, mol, tRNA:Leu-CAA-2-3, CG3294, Inx2, tRNA:Pro-TGG-1-4, Agpat4, SP1029, Ubr3, msk, Sap47, CG9674, CG42788,
bmm, MCPH1, CrebB, CG5214, Aptx, cg, flw, tRNA:Arg-ACG-1-4, Xe7, GILT1, lab, Mgat4a, Dek, axo, sax, CG17625, srp, CtsL1, E(Pc), CG8298, Axud1, lncRNA:CR46006, lncRNA:CR44103, Act87E, CG15247,
CG31279, CG42748, CG42694, Jarid2, Moca-cyp, ERp60, Smyd4-4, RpS11, TfIIS, Acadvl, Mpc1, CG42674, ND-24, rau, lncRNA:iab8, asRNA:CR44124, CG5510, DCTN5-p25, tsr, CG9406, lncRNA:CR44715, CG8010, Socs36E, lncRNA:CR42719, sens-2,
CG17068, msi, GstE12, SH3PX1, FBgn0038035, Cyp28d1, rgn, Usp7, CG42613, CCT5, CG42458, Ncc69, cact, pre-mod(mdg4)-G, CG42542, FBgn0261381, CG1142, TTLL4B, wnd, tRNA:Glu-TTC-1-5, lncRNA:CR43626, wde, Dh31-R, CG32425, asRNA:CR44996,
CG45084, lms, CG10348, CG11498, Diap1, RpL39, Patr-1, CG9098, FBgn0266526, asf1, Alg2, CG18599, CG14903, Doa, Gpo1, RpS10a, Hrb87F, Srp9, lncRNA:CR44034, Hydr1, CG32772, futsch, CG33635, Prp39, MESK4,
vkg, CG32032, RN-tre, lncRNA:CR46090, CG9628, CG2691, CG6153, rdgA, lncRNA:CR45700, Tsp66E, CG33725, mir-954, CG6195, ec, Spec2, CG8306, insc, CG14480, CG17065, snoRNA:Me28S-G2173, HEATR2, omd, Pvr, lncRNA:CR45564, CG6497,
lama, HmgZ, CG42260, CG6333, Proc, Apoltp, Eno, Tango2, Kdm5, jp, GLaz, lncRNA:CR43837, Mnt, CG17600, Invadolysin, lncRNA:CR32658, Calr, lncRNA:CR45183, Set8, CG2924, Cyp18a1, CG8180, CG12395, CG4291, rdo,
Usp12-46, DCP2, mir-14, galla-1, sog, ps, Argk1, FBgn0261014, mld, mRpS6, Mpcp2, CG1927, CG15696, bnl, tRNA:Leu-AAG-1-3, Acsf2, tRNA:Trp-CCA-2-3, lncRNA:CR44233, MFS3, aus, CG9737, CG17271, CG1092, subdued, CG7943,
Grp170, CG14857, pnr, Nost, dpr16, CG33116, FBgn0265191, grsm, CG7110, PGRP-LC, RpL13, fus, ttk, CG15365, mim, Jhbp1, CG13506, RhoGAP92B, Reck, Smurf, dmpd, Droj2, twi, FBgn0082953, Ugt316A1,
primo-1, CG11396, CG4286, Ntl, pdm2, snoRNA:Psi28S-1232, CG9795, Mccc1, htk, Mi-2, MESR4, CG3566, lobo, CG30269, Pvf1, tRNA:Ala-CGC-1-1, Ak3, wech, cwo, Nmt, CG13560, snoRNA:Me28S-U3344a, MFS9, Sans, CG15578,
CG31789, Gr97a, lncRNA:CR45237, ced-6, tRNA:Phe-GAA-1-6, l(2)34Fd, asRNA:CR45481, Lip4, Sodh1, tRNA:Ser-GCT-2-5, CG14990, Su(var)2-HP2, lncRNA:CR44499, CG31635, Glys, CG11790, RFeSP, Lim3, CG8155, Agpat3, Spase22-23, InR, alpha-Man-Ia, Dp, CG3168,
Nasp, Eh, tRNA:Ala-AGC-2-7, lncRNA:CR45936, ATPCL, LBR, CG31493, snoRNA:Psi28S-3342, CG17681, CG3918, Sec61alpha, CG33155, Trp1, CG13698, asRNA:CR43466, eEF5, CG11608, Epac, sr, Ih, otp, Lsm12a, CG13868, tRNA:Ile-TAT-1-2, slp2,
SLC5A11, RpL23, for, Tsp42Ef, Rcd2, park, tRNA:Ile-AAT-1-4, CG17574, Ank2, PRL-1, Rpn9, tRNA:Tyr-GTA-1-8, Vha100-2, CG12744, Jheh1, RpL34b, Arp3, CG11362, sif, Hsc70-3, mir-4968, nsl1, Vps4, CG13531, RpL11,
CG4455, CG9967, eve, CG44325, tRNA:Gly-GCC-1-3, asRNA:CR43426, sim, Pal1, Plc21C, CG7272, CG4598, CG13229, ppk29, otk2, yellow-c, rols, lncRNA:CR46004, fliI, tRNA:Ile-AAT-1-6, mir-9373, msn, cn, CG46311, RPA1, eIF2alpha,
lncRNA:CR45474, MsR1, unc-104, unc, CG2818, Piezo, CG31688, Set2, Cph, tRNA:Pro-AGG-1-2, CG32301, Adss, Cyp9c1, tRNA:Leu-CAG-1-3, CG7987, repo, lncRNA:CR43303, betaTub97EF, CG44001, snoRNA:Me28S-G3253, Nmdar1, trbd, rush, Reg-5, Dref,
CG32547, retn, CG5180, Efa6, CG7231, pre-mod(mdg4)-J, Med, asRNA:CR43257, RNASEK, CG14414, Nuak, snoRNA:Or-CD11a, Hacd2, Cdc7, tRNA:iMet-CAT-1-5, Ppcdc, RpS5b, tRNA:Val-AAC-2-1, CR18217, mRpL22, RAF2, Roe1, RpL18, lncRNA:CR43130, FBgn0028993,
snoRNA:Me18S-C1831, dsd, CG8204, snoRNA:CG43051-a, RpS10b, Eaat1, CG10337
